# Difficulty making arithmetical calculations

Organism: Homo sapiens
Source: Enrichr library DisGeNET
Set type: genes associated with a disease
Resource: https://www.disgenet.org

Genes (10):
- C9orf72 (C9orf72-SMCR8 complex subunit)
- CACNA1A (calcium voltage-gated channel subunit alpha1 A)
- CHMP2B (charged multivesicular body protein 2B)
- GRN (granulin precursor)
- MAPT (microtubule associated protein tau)
- PSEN1 (presenilin 1)
- SQSTM1 (sequestosome 1)
- TMEM106B (transmembrane protein 106B)
- TREM2 (triggering receptor expressed on myeloid cells 2)
- VCP (valosin containing protein)
